competitive fitness: decreased (part 22 of 27)
Saccharomyces cerevisiae S288C, Saccharomyces Genome Database phenotype annotations

The ability of a mutant strain to grow or survive under conditions of direct competition with wild type or other mutants.

Child terms with annotated genes: competitive fitness: decreased (ethanol) (1102); competitive fitness: decreased (nystatin) (126); competitive fitness: decreased (sodium chloride) (94); competitive fitness: decreased (galactose) (20); competitive fitness: decreased (glucitol) (15)

Genes whose perturbation gives this phenotype, continued:
- TEM1: reduction of function, competitive growth, minimal medium, Relative fitness score: 0.981 PMID:18622397
- TEN1: reduction of function, competitive growth, minimal medium, Relative fitness score: 0.798 PMID:18622397
- TEP1: null, competitive growth, minimal medium, Relative fitness score: 0.991 PMID:18622397
- TFB1: reduction of function, competitive growth, minimal medium, Relative fitness score: 0.999 PMID:18622397
- TFB2: reduction of function, competitive growth, minimal medium, Relative fitness score: 0.999 PMID:18622397
- TFC3: null, homozygous diploid, competitive growth, YPD, Relative fitness score: 0.961 PMID:15716499; null, homozygous diploid, competitive growth, glycerol medium (YPG) PMID:23103169; null, homozygous diploid, competitive growth, synthetic oak exudate medium (OAK) PMID:23103169
- TFC6: reduction of function, competitive growth, minimal medium, Relative fitness score: 0.997 PMID:18622397
- TFG1 (transcription factor IIF subunit TFG1): reduction of function, competitive growth, minimal medium, Relative fitness score: 0.997 PMID:18622397
- TGL2: null, competitive growth, minimal medium, Relative fitness score: 0.987 PMID:18622397
- TGL3: null, competitive growth, minimal medium, Relative fitness score: 0.968 PMID:18622397; null, homozygous diploid, competitive growth, glycerol medium (YPG) PMID:23103169; null, homozygous diploid, competitive growth, rich medium (YPD) w/6% ethanol (ETH) PMID:23103169; 1 more
- TGL4: null, competitive growth, minimal medium, Relative fitness score: 0.993 PMID:18622397
- TGL5: null, competitive growth, minimal medium, Relative fitness score: 0.998 PMID:18622397; overexpression, competitive growth, decreased abundance within the barFLEX overexpression collection arrayed after 20 generations of poo PMID:23050238
- TGS1: null, homozygous diploid, competitive growth, YPD, Relative fitness score: 0.916 PMID:15716499; null, competitive growth, minimal medium, Relative fitness score: 0.797 PMID:18622397; null, homozygous diploid, competitive growth, YPD PMID:23103169; 3 more
- THI12: null, competitive growth, minimal medium, Relative fitness score: 0.997 PMID:18622397
- THI20: null, competitive growth, minimal medium, Relative fitness score: 0.998 PMID:18622397
- THI3 (branched-chain-2-oxoacid decarboxylase THI3): null, competitive growth, minimal medium, Relative fitness score: 0.984 PMID:18622397
- THI6: null, systematic mutation set, synthetic medium (synthetic complete - thr medium) PMID:12140549; null, homozygous diploid, competitive growth, YPD, Relative fitness score: 0.946 PMID:15716499; null, competitive growth, minimal medium, Relative fitness score: 0.966 PMID:18622397; 1 more
- THI7: null, competitive growth, minimal medium, Relative fitness score: 0.935 PMID:18622397; null, homozygous diploid, competitive growth, synthetic complete medium (SC) PMID:23103169
- THI72: null, competitive growth, minimal medium, Relative fitness score: 0.988 PMID:18622397; null, homozygous diploid, competitive growth, synthetic oak exudate medium (OAK) PMID:23103169
- THO2: null, homozygous diploid, competitive growth, YPD, Relative fitness score: 0.886 PMID:15716499; null, homozygous diploid, competitive growth, YPD PMID:23103169; null, homozygous diploid, competitive growth, glycerol medium (YPG) PMID:23103169; 3 more
- THP1: null, homozygous diploid, competitive growth, YPD, Relative fitness score: 0.864 PMID:15716499; null, homozygous diploid, competitive growth, YPD (16 h) PMID:16738548; null, competitive growth, minimal medium, Relative fitness score: 0.631 PMID:18622397; 5 more
- THP2: null, homozygous diploid, competitive growth, YPD (16 h) PMID:16738548; null, competitive growth, minimal medium, Relative fitness score: 0.938 PMID:18622397; null, homozygous diploid, competitive growth, YPD PMID:23103169; 4 more
- THP3 (Thp3p): null, competitive growth, minimal medium, Relative fitness score: 0.764 PMID:18622397; null, homozygous diploid, competitive growth, synthetic oak exudate medium (OAK) PMID:23103169
- THR1: null, systematic mutation set, alkaline conditions (pH 8) PMID:12140549; null, systematic mutation set, synthetic medium (minimal +his/leu/ura medium) PMID:12140549; null, systematic mutation set, synthetic medium (synthetic complete - lys medium) PMID:12140549; 3 more
- THR4: null, systematic mutation set, synthetic medium (minimal +his/leu/ura medium) PMID:12140549; null, systematic mutation set, synthetic medium (synthetic complete - lys medium) PMID:12140549; null, systematic mutation set, synthetic medium (synthetic complete - thr medium) PMID:12140549; 4 more
- THS1: reduction of function, competitive growth, minimal medium, Relative fitness score: 0.998 PMID:18622397
- TIF1: null, competitive growth, minimal medium, Relative fitness score: 0.985 PMID:18622397; null, homozygous diploid, competitive growth, YPD PMID:23103169; null, homozygous diploid, competitive growth, glycerol medium (YPG) PMID:23103169; 1 more
- TIF11: reduction of function, competitive growth, minimal medium, Relative fitness score: 0.677 PMID:18622397
- TIF2: null, systematic mutation set, synthetic medium (minimal +his/leu/ura medium) PMID:12140549; null, competitive growth, minimal medium, Relative fitness score: 0.941 PMID:18622397
- TIF3: null, homozygous diploid, competitive growth, YPD, Relative fitness score: 0.965 PMID:15716499
- TIF34: reduction of function, competitive growth, minimal medium, Relative fitness score: 0.637 PMID:18622397
- TIF35: null, heterozygous diploid, competitive growth, YPD, Relative fitness score: 0.944 PMID:15716499; reduction of function, competitive growth, minimal medium, Relative fitness score: 0.584 PMID:18622397
- TIF4631: null, homozygous diploid, competitive growth, YPD, Relative fitness score: 0.796 PMID:15716499; null, competitive growth PMID:21191185; overexpression, competitive growth, decreased abundance within the barFLEX overexpression collection arrayed after 20 generations of poo PMID:23050238; 5 more
- TIF4632: overexpression, competitive growth, decreased abundance within the barFLEX overexpression collection arrayed after 20 generations of poo PMID:23050238
- TIF5 (translation initiation factor eIF5): reduction of function, competitive growth, minimal medium, Relative fitness score: 0.982 PMID:18622397
- TIF6: null, heterozygous diploid, competitive growth, YPD, Relative fitness score: 0.945 PMID:15716499; reduction of function, competitive growth, minimal medium, Relative fitness score: 0.831 PMID:18622397
- TIM10: reduction of function, competitive growth, minimal medium, Relative fitness score: 0.925 PMID:18622397
- TIM12 (Tim12p): reduction of function, competitive growth, minimal medium, Relative fitness score: 0.964 PMID:18622397
- TIM13: null, competitive growth, minimal medium, Relative fitness score: 0.998 PMID:18622397; null, homozygous diploid, competitive growth, rich medium (YPD) w/6% ethanol (ETH) PMID:23103169; null, homozygous diploid, competitive growth, synthetic oak exudate medium (OAK) PMID:23103169
- TIM17: reduction of function, competitive growth, minimal medium, Relative fitness score: 0.903 PMID:18622397
- TIM18: null, competitive growth, minimal medium, Relative fitness score: 0.998 PMID:18622397; null, homozygous diploid, competitive growth, glycerol medium (YPG) PMID:23103169; null, homozygous diploid, competitive growth, rich medium (YPD) w/6% ethanol (ETH) PMID:23103169; 1 more
- TIM23: reduction of function, competitive growth, minimal medium, Relative fitness score: 0.961 PMID:18622397
- TIM44: reduction of function, competitive growth, minimal medium, Relative fitness score: 0.990 PMID:18622397
- TIM50: reduction of function, competitive growth, minimal medium, Relative fitness score: 0.825 PMID:18622397
- TIM54: reduction of function, competitive growth, minimal medium, Relative fitness score: 0.996 PMID:18622397
- TIP1: null, competitive growth, minimal medium, Relative fitness score: 0.995 PMID:18622397
- TIP41: null, competitive growth, minimal medium, Relative fitness score: 0.957 PMID:18622397
- TIR1: null, competitive growth, minimal medium, Relative fitness score: 0.994 PMID:18622397
- TIR3: null, competitive growth, minimal medium, Relative fitness score: 0.877 PMID:18622397
- TIS11: overexpression, competitive growth, decreased abundance within the barFLEX overexpression collection arrayed after 20 generations of poo PMID:23050238
- TKL1: null, systematic mutation set, alkaline conditions (pH 8) PMID:12140549; null, systematic mutation set, synthetic complete medium (SC) PMID:12140549; null, systematic mutation set, synthetic medium (minimal +his/leu/ura medium) PMID:12140549; 5 more
- TLG1: reduction of function, competitive growth, minimal medium, Relative fitness score: 0.997 PMID:18622397
- TLG2: null, systematic mutation set, alkaline conditions (pH 8) PMID:12140549; null, competitive growth, minimal medium, Relative fitness score: 0.806 PMID:18622397
- TMA108: null, competitive growth, minimal medium, Relative fitness score: 0.974 PMID:18622397; null, homozygous diploid, competitive growth, YPD PMID:23103169; null, homozygous diploid, competitive growth, synthetic complete medium (SC) PMID:23103169
- TMA17: null, competitive growth, minimal medium, Relative fitness score: 0.994 PMID:18622397
- TMA19 (Tma19p): null, homozygous diploid, competitive growth, YPD, Relative fitness score: 0.903 PMID:15716499; null, homozygous diploid, competitive growth, YPD (16 h) PMID:16738548; null, competitive growth, minimal medium, Relative fitness score: 0.89 PMID:18622397; 6 more
- TMA20: null, homozygous diploid, competitive growth, YPD, Relative fitness score: 0.974 PMID:15716499; null, competitive growth, minimal medium, Relative fitness score: 0.939 PMID:18622397; null, homozygous diploid, competitive growth, rich medium (YPD) w/6% ethanol (ETH) PMID:23103169; 1 more
- TMA22: null, competitive growth, minimal medium, Relative fitness score: 0.927 PMID:18622397; null, homozygous diploid, competitive growth, synthetic complete medium (SC) PMID:23103169; null, homozygous diploid, competitive growth, synthetic oak exudate medium (OAK) PMID:23103169
- TMA23: null, homozygous diploid, competitive growth, YPD, Relative fitness score: 0.784 PMID:15716499; null, homozygous diploid, competitive growth, YPD (16 h) PMID:16738548; null, competitive growth, minimal medium, Relative fitness score: 0.684 PMID:18622397; 5 more
- TMA46: null, homozygous diploid, competitive growth, YPD, Relative fitness score: 0.967 PMID:15716499; null, competitive growth, minimal medium, Relative fitness score: 0.995 PMID:18622397; null, homozygous diploid, competitive growth, YPD PMID:23103169; 2 more
- TMA64: null, systematic mutation set, synthetic complete medium (SC) PMID:12140549; null, competitive growth, minimal medium, Relative fitness score: 0.983 PMID:18622397
- TMH18: null, competitive growth, minimal medium, Relative fitness score: 0.997 PMID:18622397; null, homozygous diploid, competitive growth, glycerol medium (YPG) PMID:23103169
- TML25: null, competitive growth, minimal medium, Relative fitness score: 0.997 PMID:18622397; overexpression, competitive growth, decreased abundance within the barFLEX overexpression collection arrayed after 20 generations of poo PMID:23050238
- TMN2: null, competitive growth, minimal medium, Relative fitness score: 0.998 PMID:18622397
- TMN3: null, competitive growth, minimal medium, Relative fitness score: 0.934 PMID:18622397
- TMS1: null, competitive growth, minimal medium, Relative fitness score: 0.999 PMID:18622397
- TNA1 (Tna1p): null, competitive growth, minimal medium, Relative fitness score: 0.906 PMID:18622397
- TOA1: reduction of function, competitive growth, minimal medium, Relative fitness score: 0.954 PMID:18622397
- TOD6 (Tod6p): overexpression, competitive growth, decreased abundance within the barFLEX overexpression collection arrayed after 20 generations of poo PMID:23050238; null, homozygous diploid, competitive growth, synthetic oak exudate medium (OAK) PMID:23103169
- TOF1: null, competitive growth, minimal medium, Relative fitness score: 0.955 PMID:18622397; null, homozygous diploid, competitive growth, YPD PMID:23103169; null, homozygous diploid, competitive growth, rich medium (YPD) w/6% ethanol (ETH) PMID:23103169
- TOF2: null, competitive growth, minimal medium, Relative fitness score: 0.984 PMID:18622397
- TOG1: null, competitive growth, minimal medium, Relative fitness score: 0.983 PMID:18622397
- TOM1: null, homozygous diploid, competitive growth, YPD, Relative fitness score: 0.962 PMID:15716499; null, homozygous diploid, competitive growth, YPD (16 h) PMID:16738548; null, homozygous diploid, competitive growth, YPD PMID:23103169; 3 more
- TOM22: reduction of function, competitive growth, minimal medium, Relative fitness score: 0.907 PMID:18622397
- TOM40: reduction of function, competitive growth, minimal medium, Relative fitness score: 0.774 PMID:18622397
- TOM5: null, homozygous diploid, competitive growth, YPD, Relative fitness score: 0.834 PMID:15716499; null, homozygous diploid, competitive growth, YPD (16 h) PMID:16738548
- TOM6: null, competitive growth, minimal medium, Relative fitness score: 0.985 PMID:18622397; null, homozygous diploid, competitive growth, rich medium (YPD) w/6% ethanol (ETH) PMID:23103169; null, homozygous diploid, competitive growth, synthetic complete medium (SC) PMID:23103169
- TOM7: null, systematic mutation set, alkaline conditions (pH 8) PMID:12140549; null, competitive growth, minimal medium, Relative fitness score: 0.924 PMID:18622397; null, homozygous diploid, competitive growth, YPD PMID:23103169; 4 more
- TOM70: null, homozygous diploid, competitive growth, YPD, Relative fitness score: 0.948 PMID:15716499; null, homozygous diploid, competitive growth, YPD (16 h) PMID:16738548; null, competitive growth, minimal medium, Relative fitness score: 0.953 PMID:18622397; 4 more
- TOM71: null, competitive growth, minimal medium, Relative fitness score: 0.95 PMID:18622397; null, homozygous diploid, competitive growth, glycerol medium (YPG) PMID:23103169; null, homozygous diploid, competitive growth, synthetic oak exudate medium (OAK) PMID:23103169
- TOP1 (DNA topoisomerase 1): null, systematic mutation set, alkaline conditions (pH 8) PMID:12140549; null, homozygous diploid, competitive growth, YPD, Relative fitness score: 0.906 PMID:15716499; null, competitive growth, minimal medium, Relative fitness score: 0.864 PMID:18622397; 5 more
- TOP3: null, homozygous diploid, competitive growth, YPD, Relative fitness score: 0.96 PMID:15716499; null, competitive growth, minimal medium, Relative fitness score: 0.842 PMID:18622397
- TOR1: null, competitive growth, minimal medium, Relative fitness score: 0.948 PMID:18622397; null, homozygous diploid, competitive growth, rich medium (YPD) w/6% ethanol (ETH) PMID:23103169; null, homozygous diploid, competitive growth, synthetic oak exudate medium (OAK) PMID:23103169
- TOS1: null, homozygous diploid, competitive growth, YPD, Relative fitness score: 0.974 PMID:15716499; null, homozygous diploid, competitive growth, YPD (16 h) PMID:16738548; null, competitive growth, minimal medium, Relative fitness score: 0.948 PMID:18622397
- TOS3: null, competitive growth, minimal medium, Relative fitness score: 0.995 PMID:18622397
- TOS4: null, competitive growth, minimal medium, Relative fitness score: 0.99 PMID:18622397
- TOS6: null, competitive growth, minimal medium, Relative fitness score: 0.973 PMID:18622397; null, homozygous diploid, competitive growth, synthetic oak exudate medium (OAK) PMID:23103169
- TPA1: null, competitive growth, minimal medium, Relative fitness score: 0.985 PMID:18622397
- TPC1: null, competitive growth, minimal medium, Relative fitness score: 0.995 PMID:18622397
- TPD3: null, homozygous diploid, competitive growth, YPD, Relative fitness score: 0.962 PMID:15716499
- TPK1: null, competitive growth, minimal medium, Relative fitness score: 0.963 PMID:18622397
- TPK3: overexpression, competitive growth, decreased abundance within the barFLEX overexpression collection arrayed after 20 generations of poo PMID:23050238; null, homozygous diploid, competitive growth, YPD PMID:23103169; null, homozygous diploid, competitive growth, synthetic complete medium (SC) PMID:23103169; 1 more
- TPM1: null, homozygous diploid, competitive growth, YPD, Relative fitness score: 0.851 PMID:15716499; null, homozygous diploid, competitive growth, YPD (16 h) PMID:16738548; null, competitive growth, minimal medium, Relative fitness score: 0.871 PMID:18622397; 5 more
- TPO1: null, competitive growth, minimal medium, Relative fitness score: 0.984 PMID:18622397
- TPO2: null, homozygous diploid, competitive growth, conditions that mimic Phase II of a batch fermentation (equi PMID:24040173
- TPO3: null, competitive growth, minimal medium, Relative fitness score: 0.998 PMID:18622397; null, homozygous diploid, competitive growth, conditions that mimic Phase II of a batch fermentation (equi PMID:24040173
- TPO4: null, competitive growth, minimal medium, Relative fitness score: 0.928 PMID:18622397
- TPO5: null, homozygous diploid, competitive growth, synthetic oak exudate medium (OAK) PMID:23103169
- TPP1: null, homozygous diploid, competitive growth, YPD, Relative fitness score: 0.942 PMID:15716499; null, homozygous diploid, competitive growth, YPD PMID:23103169; null, homozygous diploid, competitive growth, glycerol medium (YPG) PMID:23103169; 3 more
- TPS1: null, homozygous diploid, competitive growth, YPD, Relative fitness score: 0.926 PMID:15716499; null, competitive growth, minimal medium, Relative fitness score: 0.829 PMID:18622397; null, homozygous diploid, competitive growth, YPD PMID:23103169; 4 more
- TPS2: null, homozygous diploid, competitive growth, YPD, Relative fitness score: 0.943 PMID:15716499; null, homozygous diploid, competitive growth, synthetic complete medium (SC) PMID:23103169
- TPS3: null, competitive growth, minimal medium, Relative fitness score: 0.993 PMID:18622397
- TPT1: reduction of function, competitive growth, minimal medium, Relative fitness score: 0.928 PMID:18622397
- TRE1: null, competitive growth, minimal medium, Relative fitness score: 0.994 PMID:18622397; null, homozygous diploid, competitive growth, synthetic oak exudate medium (OAK) PMID:23103169
- TRE2: reduction of function, competitive growth, minimal medium, Relative fitness score: 0.992 PMID:18622397
- TRF5: null, systematic mutation set, synthetic complete medium (SC) PMID:12140549; null, competitive growth, minimal medium, Relative fitness score: 0.971 PMID:18622397; null, homozygous diploid, competitive growth, YPD PMID:23103169; 3 more
- TRI1: null, competitive growth, minimal medium, Relative fitness score: 0.988 PMID:18622397
- TRK1: null, systematic mutation set, synthetic complete medium (SC) PMID:12140549; null, systematic mutation set, synthetic medium (minimal +his/leu/ura medium) PMID:12140549; null, homozygous diploid, competitive growth, YPD, Relative fitness score: 0.937 PMID:15716499; 6 more
- TRL1: reduction of function, competitive growth, minimal medium, Relative fitness score: 0.995 PMID:18622397
- TRM1: null, homozygous diploid, competitive growth, YPD, Relative fitness score: 0.954 PMID:15716499; null, homozygous diploid, competitive growth, YPD (16 h) PMID:16738548; null, competitive growth, minimal medium, Relative fitness score: 0.996 PMID:18622397; 4 more
- TRM10: null, homozygous diploid, competitive growth, YPD PMID:23103169; null, homozygous diploid, competitive growth, glycerol medium (YPG) PMID:23103169; null, homozygous diploid, competitive growth, rich medium (YPD) w/6% ethanol (ETH) PMID:23103169; 1 more
- TRM11 (tRNA (guanine-N2-)-methyltransferase): null, competitive growth, minimal medium, Relative fitness score: 0.99 PMID:18622397; overexpression, competitive growth, decreased abundance within the barFLEX overexpression collection arrayed after 20 generations of poo PMID:23050238; null, homozygous diploid, competitive growth, glycerol medium (YPG) PMID:23103169
- TRM112: reduction of function, competitive growth, minimal medium, Relative fitness score: 0.834 PMID:18622397
- TRM3: null, competitive growth, minimal medium, Relative fitness score: 0.987 PMID:18622397
- TRM44: null, competitive growth, minimal medium, Relative fitness score: 0.984 PMID:18622397
- TRM5: reduction of function, competitive growth, minimal medium, Relative fitness score: 0.991 PMID:18622397; overexpression, competitive growth, decreased abundance within the barFLEX overexpression collection arrayed after 20 generations of poo PMID:23050238
- TRM7: null, competitive growth, minimal medium, Relative fitness score: 0.965 PMID:18622397
- TRM732: null, competitive growth, minimal medium, Relative fitness score: 0.998 PMID:18622397
- TRM8: null, competitive growth, minimal medium, Relative fitness score: 0.983 PMID:18622397
- TRM82: null, competitive growth, minimal medium, Relative fitness score: 0.987 PMID:18622397
- TRM9: null, homozygous diploid, competitive growth, YPD, Relative fitness score: 0.875 PMID:15716499; null, homozygous diploid, competitive growth, YPD (16 h) PMID:16738548; null, homozygous diploid, competitive growth, YPD PMID:23103169; 3 more
- TRP1 (phosphoribosylanthranilate isomerase TRP1): null, systematic mutation set, alkaline conditions (pH 8) PMID:12140549; null, systematic mutation set, synthetic medium (minimal +his/leu/ura medium) PMID:12140549; null, systematic mutation set, synthetic medium (synthetic complete - trp medium) PMID:12140549; 4 more
- TRP2: null, systematic mutation set, alkaline conditions (pH 8) PMID:12140549; null, systematic mutation set, synthetic medium (minimal +his/leu/ura medium) PMID:12140549; null, systematic mutation set, synthetic medium (synthetic complete - trp medium) PMID:12140549; 1 more
- TRP3: null, systematic mutation set, synthetic medium (minimal +his/leu/ura medium) PMID:12140549; null, systematic mutation set, synthetic medium (synthetic complete - trp medium) PMID:12140549; null, competitive growth, minimal medium, Relative fitness score: 0.982 PMID:18622397
- TRP4: null, systematic mutation set, alkaline conditions (pH 8) PMID:12140549; null, systematic mutation set, synthetic medium (minimal +his/leu/ura medium) PMID:12140549; null, systematic mutation set, synthetic medium (synthetic complete - trp medium) PMID:12140549; 4 more
- TRP5: null, systematic mutation set, synthetic medium (minimal +his/leu/ura medium) PMID:12140549
- TRR2: null, competitive growth, minimal medium, Relative fitness score: 0.998 PMID:18622397
- TRS120: reduction of function, competitive growth, minimal medium, Relative fitness score: 0.996 PMID:18622397; overexpression, competitive growth, decreased abundance within the barFLEX overexpression collection arrayed after 20 generations of poo PMID:23050238
- TRS130: reduction of function, competitive growth, minimal medium, Relative fitness score: 0.999 PMID:18622397
- TRS20: reduction of function, competitive growth, minimal medium, Relative fitness score: 0.909 PMID:18622397
- TRS31: reduction of function, competitive growth, minimal medium, Relative fitness score: 0.991 PMID:18622397
- TRS33: null, systematic mutation set, alkaline conditions (pH 8) PMID:12140549; null, homozygous diploid, competitive growth, rich medium (YPD) w/6% ethanol (ETH) PMID:23103169; null, homozygous diploid, competitive growth, conditions that mimic Phase II of a batch fermentation (equi PMID:24040173
- TRS65: null, homozygous diploid, competitive growth, glycerol medium (YPG) PMID:23103169; null, homozygous diploid, competitive growth, rich medium (YPD) w/6% ethanol (ETH) PMID:23103169; null, homozygous diploid, competitive growth, synthetic oak exudate medium (OAK) PMID:23103169
- TRS85 (Trs85p): null, systematic mutation set, alkaline conditions (pH 8) PMID:12140549; null, systematic mutation set, synthetic complete medium (SC) PMID:12140549; null, competitive growth, minimal medium, Relative fitness score: 0.948 PMID:18622397; 2 more
- TRX2 (thioredoxin TRX2): null, competitive growth, minimal medium, Relative fitness score: 0.964 PMID:18622397
- TRX3 (Trx3p): null, competitive growth, minimal medium, Relative fitness score: 0.955 PMID:18622397
- TSA1: null, competitive growth, minimal medium, Relative fitness score: 0.93 PMID:18622397; null, homozygous diploid, competitive growth, rich medium (YPD) w/6% ethanol (ETH) PMID:23103169; null, homozygous diploid, competitive growth, synthetic oak exudate medium (OAK) PMID:23103169
- TSA2: null, competitive growth, minimal medium, Relative fitness score: 0.999 PMID:18622397
- TSC10: null, heterozygous diploid, competitive growth, YPD, Relative fitness score: 0.946 PMID:15716499
- TSC11: overexpression, competitive growth, decreased abundance within the barFLEX overexpression collection arrayed after 20 generations of poo PMID:23050238
- TSL1: null, competitive growth, minimal medium, Relative fitness score: 0.998 PMID:18622397
- TSR1: reduction of function, competitive growth, minimal medium, Relative fitness score: 0.997 PMID:18622397
- TSR2: null, homozygous diploid, competitive growth, YPD, Relative fitness score: 0.815 PMID:15716499; null, competitive growth, minimal medium, Relative fitness score: 0.828 PMID:18622397; null, homozygous diploid, competitive growth, YPD PMID:23103169; 4 more
- TSR3: null, homozygous diploid, competitive growth, YPD, Relative fitness score: 0.935 PMID:15716499; null, homozygous diploid, competitive growth, YPD (16 h) PMID:16738548; null, competitive growth, minimal medium, Relative fitness score: 0.912 PMID:18622397; 2 more
- TSR4: reduction of function, competitive growth, minimal medium, Relative fitness score: 0.995 PMID:18622397
- TTI1: reduction of function, competitive growth, minimal medium, Relative fitness score: 0.997 PMID:18622397
- TUB1: null, heterozygous diploid, competitive growth, YPD, Relative fitness score: 0.921 PMID:15716499
- TUB2: overexpression, competitive growth, decreased abundance within the barFLEX overexpression collection arrayed after 20 generations of poo PMID:23050238
- TUB3: null, homozygous diploid, competitive growth, YPD, Relative fitness score: 0.925 PMID:15716499; null, homozygous diploid, competitive growth, YPD (16 h) PMID:16738548; null, homozygous diploid, competitive growth, YPD PMID:23103169; 3 more
- TUB4: reduction of function, competitive growth, minimal medium, Relative fitness score: 0.987 PMID:18622397
- TUF1: null, homozygous diploid, competitive growth, YPD, Relative fitness score: 0.938 PMID:15716499
- TUM1: null, homozygous diploid, competitive growth, YPD, Relative fitness score: 0.941 PMID:15716499; null, competitive growth, minimal medium, Relative fitness score: 0.941 PMID:18622397; null, homozygous diploid, competitive growth, YPD PMID:23103169; 3 more
- TUP1: null, homozygous diploid, competitive growth, YPD, Relative fitness score: 0.921 PMID:15716499; null, homozygous diploid, competitive growth, YPD PMID:23103169; null, homozygous diploid, competitive growth, glycerol medium (YPG) PMID:23103169; 3 more
- TUS1 (Rho family guanine nucleotide exchange factor TUS1): null, homozygous diploid, competitive growth, YPD, Relative fitness score: 0.896 PMID:15716499; null, competitive growth, minimal medium, Relative fitness score: 0.94 PMID:18622397; null, homozygous diploid, competitive growth, YPD PMID:23103169; 4 more
- TVP15: null, homozygous diploid, competitive growth, synthetic oak exudate medium (OAK) PMID:23103169
- TVS1: null, competitive growth, minimal medium, Relative fitness score: 0.992 PMID:18622397; null, homozygous diploid, competitive growth, YPD PMID:23103169; null, homozygous diploid, competitive growth, glycerol medium (YPG) PMID:23103169; 2 more
- TWF1: null, competitive growth, minimal medium, Relative fitness score: 0.965 PMID:18622397
- TYE7: null, competitive growth, minimal medium, Relative fitness score: 0.99 PMID:18622397; null, homozygous diploid, competitive growth, glycerol medium (YPG) PMID:23103169; null, homozygous diploid, competitive growth, conditions that mimic Phase I of a batch fermentation (equiv PMID:24040173
- TYR1: null, competitive growth, minimal medium, Relative fitness score: 0.979 PMID:18622397
- TYS1: reduction of function, competitive growth, minimal medium, Relative fitness score: 0.999 PMID:18622397
- TYW3: null, competitive growth, minimal medium, Relative fitness score: 0.998 PMID:18622397
- UAF30 (Uaf30p): null, homozygous diploid, competitive growth, YPD, Relative fitness score: 0.789 PMID:15716499; null, homozygous diploid, competitive growth, YPD (16 h) PMID:16738548; null, homozygous diploid, competitive growth, YPD PMID:23103169; 2 more
- UBA1: reduction of function, competitive growth, minimal medium, Relative fitness score: 0.991 PMID:18622397
- UBA2: reduction of function, competitive growth, minimal medium, Relative fitness score: 0.999 PMID:18622397
- UBA3: null, competitive growth, minimal medium, Relative fitness score: 0.912 PMID:18622397; null, homozygous diploid, competitive growth, glycerol medium (YPG) PMID:23103169; null, homozygous diploid, competitive growth, rich medium (YPD) w/6% ethanol (ETH) PMID:23103169; 2 more
- UBA4: null, homozygous diploid, competitive growth, YPD, Relative fitness score: 0.896 PMID:15716499; null, homozygous diploid, competitive growth, YPD (16 h) PMID:16738548; null, competitive growth, minimal medium, Relative fitness score: 0.845 PMID:18622397; 5 more
- UBC11: null, homozygous diploid, competitive growth, YPD (16 h) PMID:16738548
- UBC12: null, competitive growth, minimal medium, Relative fitness score: 0.995 PMID:18622397; null, homozygous diploid, competitive growth, YPD PMID:23103169
- UBC4: null, competitive growth, minimal medium, Relative fitness score: 0.85 PMID:18622397
- UBC5: null, competitive growth, minimal medium, Relative fitness score: 0.999 PMID:18622397
- UBC8: null, competitive growth, minimal medium, Relative fitness score: 0.965 PMID:18622397; null, homozygous diploid, competitive growth, glycerol medium (YPG) PMID:23103169; null, homozygous diploid, competitive growth, rich medium (YPD) w/6% ethanol (ETH) PMID:23103169; 1 more
